Adenosine Deaminase Deficiency
Homo sapiens, Harmonizome dataset DisGeNET Gene-Disease Associations

A severe combined immunodeficiency that is caused by a defective enzyme, adenosine deaminase (ADA), necessary for the breakdown of purines. Lack of ADA causes accumulation of dATP. (Human Disease Ontology, DOID_5810)

Link: https://www.disgenet.org/browser/0/1/0/C0268124
Set type: disease
Association: gene-disease associations curated from genetic association studies
Measurement: genetic association by data aggregation from genome-wide association and other genetic association studies

Genes (15):
ADA, ADA2, ADK, ADSL, CD34, DCLRE1C, DPP4, IL2RG, ITPA, JAK3, NT5C2, PAEP, PNP, RAG1, TLR2
